# regulation of signal transduction by receptor internalization

Organism: Mus musculus
Source: Gene Ontology annotations
Aspect: biological process
Evidence codes: ISO sequence orthology

Any process that modulates the frequency, rate or extent of signal transduction by the movement of a signaling receptor from the plasma membrane to the inside of the cell. Receptor internalization can have a positive or negative effect on a signaling pathway.

Genes annotated directly (1):
- Cav3 (caveolin 3): acts upstream of or within, ISO

Identifier: GO:0038009
Synonyms: regulation of signaling pathway by receptor endocytosis
Parent terms: is a regulation of signal transduction; is a receptor internalization
